Transcription factor: Suz12 (SUZ12 polycomb repressive complex 2 subunit) (part 1 of 5)
Species: Mus musculus
Database: TFLink, small- and large-scale evidence

Targets (16276):
Rpl3l, Flrt3, Fads1, Cldn4, Eif5, Orc4, Daglb, Tle4, Hps3, Atf2, Gm8439, Tpd52l1, Ttll10, Pik3ip1, Cox6a1, Zfp773, Gpr18, Chmp5, Meikin, Sec61g, D430019H16Rik, Ap1b1, Tmed5, Unc79, Naa80,
Tusc3, Cpsf7, Adamts2, B3gat2, Prss8, Pcdhb5, Tjp1, Pecam1, Pank2, B3gnt5, Parp14, Rhog, Uap1, Hyls1, Gng10, Cep72, Atp5mf, Zfp593, Tomm20l, Urah, Pimreg, Uncx, Rnf207, Rmnd5a, Gmppa,
Gjc1, Flnc, Gucy1b2, Vcpkmt, P3h3, Ccdc62, Pitpna, 2410002F23Rik, Utp23, Hipk1, Cpne2, Acss1, D030025P21Rik, Cimap2, Extl2, H2-T22, Dip2b, N4bp1, Homer3, Cd209b, Btbd6, Ttc41, Lmln, Gm10720, D630044L22Rik,
Ube2z, Nsf, Lad1, Vegfa, Enpp5, Lamtor4, Prdm13, Saxo5, Tent4b, Cftr, Olig2, Tmem108, Mrpl52, D7Ertd443e, Dynll1, Aplnr, Smad6, Acin1, Caln1, Asb18, Rasip1, Nme8, Fkbp6, Rps6ka2, Rnf168,
Ddit4, Dync1h1, Leng8, Slc36a3, Tmem222, Top6bl, Zfp942, Sbsn, Ppp1r13l, Prr23a2, Pfkp, Ramac, Dtx4, Arb2a, Arl4d, Acsl3, Tfpi2, Padi3, Bpifb6, Rfc1, Scg3, Rab34, Lamb2, Luc7l, Adh7,
Trp53i11, Elk4, Gins2, Tac2, Mtbp, Gpatch3, Zfp282, Cryba2, Klc4, Srpk1, Slc35g2, Iars2, Hck, Jakmip3, Ice2, Zbtb34, Evi2a, S100a1, Mcat, Aph1c, Mpg, Sez6l2, Lmbrd2, Actc1, Rwdd2a,
Ap1s1, Il1rl2, Nhsl2, Dmtf1, Atp6v1b1, Isx, Hint1, Prmt9, Mmab, Acap2, Adgrg2, Kbtbd8, Dixdc1, Gab1, Bbs12, Mettl1, Ttc33, Fbxo42, 1700102P08Rik, Pdk4, Ndfip2, Ldlr, Zfp513, Tacr1, Meioc,
Ngly1, Sp2, Samd1, Hes2, Dram1, Slc16a12, Ubtd1, Cul7, Spata9, Nab2, Map7, Eif3b, Krtap22-2, Pdyn, Rnase4, Trhde, Cldn23, Vdac1, Pip4k2c, Cenpb, Slc26a4, Xdh, Psd2, Mrgbp, Zfp760,
Ano1, Eif2ak4, Lurap1, Nmi, Tspan4, Smap1, Ctdspl2, Mrpl37, Ccnc, Fto, Slc52a3, Tcf23, Tnfsf9, Qtman, Klhl8, Tmem179, Exosc2, Rapgef3, Spmap2l, Cep128, Ppp1r1b, Elf4, Fsip2, Hunk, Slc17a9,
Kdm3a, Psg16, Tbc1d9, Rtkn2, Sdsl, Trbj2-3, Bcl7c, 5730522E02Rik, H2ac25, Ifna5, Yars1, Gm21985, Oscar, Uts2r, Ift172, Ppp1r14bl, Sdccag8, Klc3, Agpat5, Cpeb4, Snx21, Camsap2, Gga1, Trpv4, Ormdl1,
Col18a1, Exo1, Mt2, Rad51b, Cplx2, Atxn2, Tnfrsf19, Hapln1, Clmp, Ywhaz, Eftud2, Nat9, Gipr, Marcksl1, Ppcs, Lhb, Rbm10, Ltn1, Dll4, Ccdc22, Tiam1, Tchhl1, Gjd3, Synpo2l, Slc22a21,
Misfa, Pycr2, Nudt5, Il15ra, Polh, Lrig2, Sack1b, Srrd, Gtf3c2, Bcl2l13, Hsf2, Mcee, Nfatc4, Zfp790, Ncmap, Flt1, Foxred1, Erap1, Slc5a11, Erlec1, Ercc8, Poldip2, Dcaf5, Mtpap, Rgl1,
Gm5113, Ppie, Amhr2, Zfp655, Hif1a, Gm10604, Pld4, Sorbs3, Slc31a2, Cyp4a31, Cpa5, Slc35d3, Greb1, Flrt2, Dnajc28, Aqp3, Utp11, Rpain, Rpl13, Nup93, Hectd2, Slc25a41, Ahdc1, Cdh20, Lrrc28,
Col6a1, Fastkd2, Iqcf1, Mgat4d, Or9s14, Grip2, Slc45a2, Ccdc34, Samd5, P4htm, Kntc1, Cntn5, Apeh, Qprt, Pcm1, Ica1, Jhy, Tnfsf11, Gm10762, Fdx1, Hoxb7, Tax1bp3, Fam131c, Slc20a2, Rd3,
Lmo4, Ropn1, Olr1, Gpr158, Leprotl1, Osr2, Grin3a, Unc13a, Fgd4, Togaram1, Pnpla2, Aurka, Abcf2, Map4, Gprc5d, Dusp7, Acbd6, Slc30a10, Gm13889, Uspl1, Fer, D630045J12Rik, Neurl1a, Mysm1, Trim15,
Qrich2, Ftl1-ps1, Ets1, 2810021J22Rik, Hmces, Chi3l1, Arel1, Paxx, Mavs, Syndig1, Dscc1, Gm20458, Trappc12, Gatm, Pex11a, Gfm1, Tmed1, Gpx3, Gimap9, Sgo2b, Zfp954, Crim1, Ddx4, Fscn1, Samd13,
Nin, Ccdc71l, Gem, Rgs4, Scn3b, H2ac7, Zfp580, Hsdl1, Nrg1, Ppp4r3a, Ubxn11, Sf1, Etnk1, Wwc1, Mrps11, Abhd10, Cdh8, Cmtm1, Slc35h1, C8g, Mmd, Dpysl3, Mgat1, Pigp, Stxbp5,
Mesp1, Zkscan6, Cfap77, Atp6v1h, Psmd12, Ppp5c, Cbx2, Tfcp2l1, Tex26, Il22ra1, Ccdc154, Kif17, Stxbp2, Zbtb32, Klhl25, Ppm1f, Chrna7, Serinc3, Chrna4, Gins1, Nkx3-2, Rpf1, Ccdc182, Sds, Dhdds,
Soat2, Sox7, Wrn, Rhoj, Pigz, Htr1a, Prss55, H2-Q7, Ndufaf4, Or13j1, Plekha1, Rab8b, Nup62cl, Nfs1, Cxcr2, Lss, Dlx5, Chac1, Triqk, Or6c214, Mapk8ip3, Ndufs4, Commd2, Pcyox1l, Fam221a,
Dhps, Stard13, Ntsr1, Fcgr1, Tchp, Frg1, Slc16a3, Nkap, Mok, Tceal3, Lbhd1, Cybrd1, Mrps34, Erich1, Lctl, Nrep, She, Sesn2, Mdfic, Pcgf2, Zmym3, BC024978, Cfi, Spata4, Kcnj1,
Lrrc75b, Msln, Synj2, Gpr85, Pcmtd1, Il15, Casp3, Dnah2, Mon2, Gm128, Aldoc, Sox21, Timm29, Myl9, Camk1g, Gja1, Rnase13, Prex2, Slc27a6, Kdm2b, Klhl7, Tnfaip8, Duox2, Bmx, Mccc2,
Ubfd1, Fbln1, Asb4, Rad54l2, Lce1d, Scimp, Trim58, Coro1a, Farp2, Abca4, Sdc2, Ago3, Mocs3, Plin4, Ubxn2a, Lekr1, Agap1, Adcy8, Ylpm1, Cetn4, Akap10, Pik3c2b, Sema4a, Shc1, Med9,
Znrf2, Ssr4, Troap, Klhl35, Tal1, Slc39a10, Ccn3, Larp4b, Cst12, Hk2, Hexim1, Pabpn1, Ppp1r35, Chsy3, Cdkn2c, Pold1, Nova2, Ppp1r13b, Pelp1, Rasl11b, Abca14, Etfdh, Dnaaf19, Plcl1, Maged2,
B230104I21Rik, D1Pas1, Akt1, Cbx8, Or9s13, Tdrd3, Uvssa, Urod, Cep55, Gria3, Map3k9, Ap5z1, Slc2a12, Tmem91, Cav1, Kcnc1, Map7d2, Cfap54, Reck, Adam17, Gxylt1, Pld2, Esyt1, Nlrc5, Tshz1,
Klhl14, D17H6S53E, Zfp748, Cnpy2, Tnfrsf12a, Gm9, Gm3727, Atm, Atp1b1, Robo3, Irs2, Tfeb, A530016L24Rik, Pnkd, Srebf1, Vangl1, Bcl2l2, Tgfbi, Pom121l12, Hikeshi, Nubp1, Ipo5, Sigmar1, Mapre3, Ptpn9,
Nog, Ank3, Lingo2, Vwc2, Vps54, Phf10, Map4k1, Or4a67, Creb3l4, Zfp866, Srsf5, Dapp1, Pdp2, Sall4, Cdt1, Cgnl1, Mpv17, Zfp940, Hipk4, Selplg, Icam2, Dcaf13, Hif1an, Snapc3, Rock2,
Itpr1, Ppp1r11, Ppp1r8, Cartpt, Cyth3, Ankib1, Mrln, Nek9, Tmem109, Syt7, Ltbp4, Sox12, Med30, Spef1l, Slco3a1, Nadk, Tbc1d25, BC035947, Rilp, Nrm, Vil1, Rb1cc1, Prrg1, Rragc, Slc26a5,
Serinc1, Kctd7, Cpsf4l, Rfx4, Ess2, Gstm3, Sash1, Gnai2, Syt1, Kdm8, Slc8a3, Septin6, Cda, Itpkc, Pigb, Dcaf8, Trappc2l, Sema4c, Taf8, Pls1, Zfp846, Pdss1, Npc1l1, Plekhh2, Htr3a,
Gm28305, Dio3, Tex35, Mlh1, Nup37, Syk, 2310057M21Rik, Chst8, Tyms, Wdfy3, Hpse2, Pcdhb11, Fbxo16, Kcnj10, Eps8l2, Esco2, Pdcl2, Taf5l, Acot5, Meox1, Gsdma2, Hsd11b1, Tap2, Zfp90, Lrig3,
Spty2d1, Smim17, 1700064H15Rik, Mapk9, Bicc1, Adat3, Neurl4, Slc44a5, Rab40c, D8Ertd738e, Zcchc18, Gas2l3, Adcy10, Txnl4a, Thap3, Elobl, Trim54, Rit1, Ints2, Hpse, Romo1, Mab21l1, Atf6, Tcfl5, Setd1b,
Ap3b1, Gigyf2, Fgd6, Dpy19l2, Dnajc30, Cyp2j6, Sstr2, Gm20696, Frat1, Myo19, Ccdc160, Ptges3l, Schip1, Slc16a8, Arl13b, Ccdc171, B4galt6, Clspn, Mark1, Ahnak2, Hddc2, Recql5, Ccl5, Bnc1, C1ql2,
Rgcc, Fbp2, Hnf1b, Frmd5, Pnpla1, Acsl4, Ntrk3, Arl6ip1, Ehmt2, Foxf2, Gpr26, Lrp8, Bcl2l11, Pcbp1, Slc29a2, Epha10, Eci1, Tgtp1, Zfp1007, Klk6, Ago1, Kctd3, Pum2, BC048507, Hrh2,
Krcc1, Elovl3, Adad2, Uprt, Brip1, Bpifb1, Asb2, Plcxd3, Rnf214, Poglut1, Ing2, Neurog1, Ercc6l, Rin1, Dusp22, Triap1, Cxcl14, Cbarp, Ube3d, Tnfsf12, Jkampl, Gsdme, Trappc1, Dnase1, Phldb2,
Cckar, Flvcr2, Tktl2, Flnb, Nol9, Usp36, Dnah7c, Itgb2, Slc7a4, Sdf4, Cx3cl1, Serpinb9b, Rnf152, Bmper, Ptgdr2, Pmpca, Mamld1, Rhobtb2, Sav1, Nnmt, Kctd6, Gm20509, Rab5c, Synj1, Ephx2,
Syde1, Ssu2, Ctps1, B930094E09Rik, Necab2, Rab30, Trim42, Zbtb8a, Dtd2, Fmc1, Col9a2, Ccdc47, Agbl2, Zfp710, Epc2, Twsg1, Pura, Uba5, Dnajc14, Ppdpf, Pigq, Mrps27, Gpank1, Tnrc18, Dctpp1,
AA986860, Golga3, Fndc3a, Spata31e2, Dcun1d4, Sh3bgrl2, Ppil4, Acad8, Irf2bp1, Dgkd, Rcsd1, Dennd4c, Fam171a2, Tas2r41, Mlip, Asb3, Armcx5, Hdac4, Tmem94, Pithd1, Atoh1, Tenm3, Gstt1, Maco1, Slc19a2,
Kif22, Timmdc1, Calcoco1, Acr, Tanc1, Grm7, Tulp3, Hsd17b8, Tbc1d13, Tsen15, Papolg, Rnf6, Zfp516, Prok2, Bhlha15, Pgm3, Cadps, Slc12a1, H2ac8, Tnfrsf8, Spaca9, Tshz2, H2-M5, C2cd3, Sephs2,
Col6a2, Fancl, Oma1, Cntnap5a, Psma6, Tmem169, R3hdml, Rbpjl, Katnal2, Gusb, Pi4kb, Foxa3, Evc2, Cmtm2a, Csf2rb, Acot12, Nrg4, Mrpl22, Akr1c19, Garin4, Gcdh, Defb15, Adss1, Hacd4, Npc2,
Sdc1, Nicol1, Slc25a26, Mcmbp, Sycp3, Prn, Syt4, Lyar, Syn2, Irf1, Tcstv6a, Rcor2, Antxr1, Mefv, Gtf3c5, Foxo4, Eeig2, Ddost, Mob3b, Ttll13, Prodh2, Slc35g1, Igsf5, Htr4, Irx1,
Smc3, Opn1sw, Mdp1, Tmem192, Dok3, Gpd1l, Vsx1, Sugp1, Xaf1, Ptchd1, Brd2, Ggt7, Fam151a, Snhg16, Foxa1, Ndufv3, Cops6, Retnla, Smoc1, Pdpn, Nck2, Uhrf2, Higd1b, Mogat2, Piga,
9630041A04Rik, Spata17, Cebpb, Mmrn2, Snai1, Sympk, Magix, Gm14443, Prrc1, Wwp2, Frem2, 3110001I22Rik, Paqr3, Serp1, Ddr2, Rftn2, Ntm, Gm26741, Plcd4, Asxl3, Tspyl4, Slc2a2, Ubxn4, Gtf3c3, Golph3,
Glyr1, Bud31, Msh5, Zfp7, Kcnc4, Zscan12, Eif4g2, Urgcp, Cxcl3, Mmut, Lysmd4, Dtx3, Ndufa6, Apoo, Cpeb1, Map3k11, Ccl2, Bloc1s4, Stimate, Elane, Tent5a, Arpc4, Tmem201, Rab11b, Fosb,
Sdhc, Fn3k, Cdhr1, Tigar, Nupr2, Best1, Ckap5, Nudt6, Coq3, Dennd1c, Celf2, Dbndd2, Slc8b1, A730061H03Rik, Tmem143, Kyat3, L1td1, Rrp8, Gm42878, Rsf1, Tmem81, Eif3k, Lyrm9, Cfap53, Myo7a,
Lman2l, Krtap12-22, Gspt1, Tescl, Vmn1r4, Cyb5d2, Ppp1r14c, Kmo, Jmjd1c, Nkpd1, Marchf11, Sdhaf3, Eral1, Peg3, AB124611, Mia2, Dlc1, Zfp606, Sema4g, Ankrd55, Garin2, Slc8a2, Txnrd3, Ccnb2, Map2k4,
Opn5, Safb2, Gm4922, Ppp6r2, Sox1, Rpusd2, Lgi3, Mmp16, Morf4l2, Rps18, Cep170b, Fuz, Igsf9b, Tmod2, Bicral, Hnrnpul2, Kcnh6, Cnga4, Tm9sf5, Egr1, Psme3ip1, Spem2, Pnpo, Ints6, Lyg1,
Cep104, Lnx1, Plpp3, Card10, Cd200r1l, Fignl1, Nol6, Hdgfl3, Klrg2, Hmgn2, Spmip6, Rpl35a, Bpifb5, Zfp180, Lamb1, Fam185a, Dnajb7, Tmem258, Cspg4, Rec8, Brsk1, Dnajb11, Psmb2, Macrod2, Eda,
Mb21d2, Appl2, Kcnq4, Zfp646, Camkk2, Ctdp1, Sri, Ldah, Ehbp1l1, Eef2k, Cdca3, Dele1, Bmp5, Gstt4, Nrbp1, Dnajc22, Wipf1, Macir, Disp2, Slc15a4, Prps1l3, Mad1l1, Mfsd2b, Hrh1, Afg3l2,
Cers2, Slc27a4, Mfsd11, Ppfia3, Neu2, Gm11168, Uxs1, Nphp1, D5Ertd579e, Gfra3, Dll3, Phkg1, Nxpe4, Egfem1, Gria4, Dnph1, Siah1a, Polr3f, Gp1bb, Muc5b, Trav3-3, Tubgcp5, Zswim8, Pdha1, Chrnb4,
Crisp4, Smim7, Ncbp1, Sgms1, BC024139, Mblac2, Rfc5, Ndufaf5, Vps13d, Nrdc, Arhgef7, Ptk2, Sema4f, Stim2, 9430097D07Rik, Grik1, Ugcg, Zc3h12d, Degs2, Chrna6, Otop2, Phf3, Dcaf12l1, Hspb2, Filip1l,
Limk2, Lhfpl3, Tmem215, Slc35b1, Srsf3, Hectd1, Hspb7, Golt1a, Aurkaip1, Gli3, Ifrd1, 3110070M22Rik, Il16, Myocd, Ciao1, Slc61a1, Bhlhe41, Lrrtm4, Prpf4b, Fktn, Tmem126b, Vwa2, Ergic1, Fabp6, Urad,
Tuft1, Celf5, Slc35c1, Ccdc158, Or10ad1, Rdh13, Pdcd2l, Shld2, Reep6, Stx1b, Pdgfb, Kcnip1, Krt222, Trmt10c, Epb41l2, Arhgap45, Aff4, Tapbpl, Fgfrl1, Pou4f1, Slc7a15, Abca2, Alkbh2, Atp7a, Defb28,
Sptlc1, Spaca4, Gbx2, Tbpl2, Zfand3, Orai2, Lage3, Rasa2, Pter, Nup50l, Wrnip1, Slc22a7, Prkag3, Ski, Ergic3, Smarce1, Stx8, Glipr2, Sox14, Xkr8, Glra2, Afm, Cplx4, Ptafr, Col9a1,
Rfx3, Smpd5, Pdzd7, Rexo1, C1qtnf4, Tomm22, Slc2a1, Arsg, Stoml2, Spesp1, Hs2st1, Lonp2, Ufd1, Klk10, Lrrc9, Rps6kb1, Ddhd1, Mlxip, St3gal3, Prrc2c, Or52e5, Eml1, Rmi1, Wfdc3, Calm1,
Dhx9, Gtf2a2, Wipf3, Klhl13, Egr2, Gopc, Cimap3, Rnf19a, Rpusd4, Nrbf2, Sh2b1, Dnajc4, Glis3, Dcdc2a, Ptprg, Tssk3, Sec23b, Cacna2d1, Nmu, Alkbh1, Rad21, Pfdn4, Apoc4, Ntan1, Cap1,
Tenm2, Nbea, Gm13090, Tigd5, Ntmt2, Calca, Kif3c, Srfbp1, Nppc, Ska3, Methig1, Lcn5, Cd28, Tmem167b, Magi1, Sgca, Polr2b, Ppib, Rasgrf2, AU041133, Ppl, Mtarc1, Top3a, Gm17087, Ncaph,
Ccser1, Gm4131, Tnni2, Nup214, Tm9sf4, Igdcc3, Lrfn1, Exosc5, Pgap2, Tspan17, Cep70, Samd11, Micall1, Ufm1, Tmem132d, Tnfrsf11a, Tcf7, Igfbp5, Jmjd6, Srpx, Zfp770, Spag17, Mst1, Ophn1, Rhpn2,
Defb42, Esd, Anxa1, Ier2, Spata13, Itprip, Gm20708, Tes, Elac2, Cwc25, Paxip1, 2410137M14Rik, Cfc1, Fut7, Zfp449, Atoh8, Sec14l3, Krt27, Mylk, Rnf181, Spry1, Chd2, Rbpms, Fthl17f, Smyd4,
Uevld, H2-Eb2, Zfp408, Mgat2, Siglec1, Gemin4, Dusp23, Kpna7, Bcar1, Sowahc, Mgat4b, Srsf1, Pgpep1, Kdm4a, Fzd3, Mkrn1, Zkscan2, Adam19, Zswim7, Rab4b, Gse1, Pkd2l1, Nkg7, Fam91a1, Ssh2,
Neurl1b, Lyl1, Csgalnact2, Arhgap24, Acox2, Sprn, Carnmt1, Ptx4, Xpc, Rgs10, Robo1, Syncrip, Coasy, 4930503B20Rik, Atn1, Cdh3, Csrnp3, Serpinb9, Sh3gl2, Ngf, Use1, Bcl2l15, Ube2i, Rps16, Ccar1,
Abca8b, Gm11175, Esrp2, H1f1, Asb7, Or1f12, Lrrc4, Yif1b, Slc2a6, Hey2, Fhip2b, Asf1a, Osbpl6, Fbxl5, Erich2, Oser1, Ppa2, Speg, Gstm5, Rdh14, 1700018B08Rik, Drd5, Fam76a, Mrc2, Slc28a1,
Wdfy1, Lin52, Alox8, Sec11c, Cabcoco1, Hsd17b14, Ctdsp1, Lbr, Kif18b, Pde4d, Tsen34, Cib3, Cbx4, Cyp20a1, Itga1, Inpp5k, Or2t29, Nos1, Ift27, B3galnt2, Pdk3, Birc3, Pde8b, C1ra, Zfp87,
Zfp948, Rabac1, Zbtb2, Pdgfd, Bivm, Gm6569, Actl6b, Rgs14, Il36b, Gdf1, Marchf4, Vkorc1l1, Rab3il1, Prepl, Ddx52, Zfp182, Kcnq1, Gk, Tifa, Gstt3, Slc5a4a, Inpp5a, Sox18, Shisa3, C8b,
BC030500, Rmc1, H2ac11, Fastk, Nr4a3, 1110004F10Rik, Rps10, Glrx, Tvp23a, Neu1, Ccdc120, Tgfbr3l, Mterf4, Nsd1, Mark2, Klhl9, Albfm1, Lrrc38, Fsd1l, Rbm12, Katnal1, Tmem87b, Spats2l, Drc11l, Clmn,
Usp45, Armc6, Map7d1, Rab3a, Siglece, Brca2, Nip7, Lonrf2, Coxfa4l2, Pcdhga3, Angptl1, Abtb2, Ralgps1, Ipo13, Ccdc3, Grhpr, Psip1, Parp6, Actl7b, Sybu, Dmrt3, Lbhd2, Trim28, Krt10, Agtr1b,
Cdv3, Dsc2, Ncstn, Xrra1, Lman1, Dnah12, Slc35a1, Acsm4, Zfp768, Or13c7, Tns4, Pdhx, Dlgap1, Ppp1r12a, Lcn4, Tmem255a, Acd, Ino80, Tmem238, Sirpb1c, Wdr46, Aldh3b3, E2f2, Hcn2, Or1j20,
Ccna2, Kifbp, Rorc, Zfp458, Ap1s3, Muc19, Hoxa10, Exoc6, Cacng4, Adamts5, Zc2hc1c, Lrrn2, Pcdhb21, Ambp, Il6st, Abtb3, Hsd11b2, Elac1, Kdm4c, Slc6a4, Myo9b, Opalin, Nsun6, Dmc1, Polr1c,
Actrt3, Tmprss3, Pgf, Zfp652, Slc1a2, Ears2, Frmpd1, Kansl3, Trbj2-1, Mnt, Pdcl3, Map3k10, Cass4, Aldh7a1, Atg12, Gcat, Ap3m2, Sfrp5, Crip3, Arsa, Apoa1, Esr2, Slc22a14, Coa6, Poc1b,
Klf15, Mettl25, Lin37, Rin2, Mtnd6, Tuba1b, Cdk15, Tekt1, Rpusd3, Atf4, Mc1r, Znrf1, Dcaf10, Ppp2r5d, Spata22, Spock2, Dzank1, Serpinf1, Lgals4, Exd1, Pak5, Fam184a, Dux, Kri1, Snrnp70,
Cyba, Slc36a1, Ubd, Hoxb8, Amer2, Creb3l2, Ftsj3, Lama4, Hspa4l, Coq9, Plxnb1, Rabepk, Mrps9, Dlx3, Trappc2, Krtap10-34, H1f5, Chek1, Cdh10, S100a13, Kcna2, Cdh15, Pgk1, Myef2, Rab44,
Gm17387, Efcab12, Cnih3, Ro60, Spmip2, Selenoh, Strap, Zfp248, Zfyve1, Ndufab1, Ttc16, Tas2r143, BC029722, Macf1, Mrpl50, Tab1, Pabir1, Slc30a3, Nme3, Mansc1, Plxnc1, Ino80d, Lrpprc, Tspear, Ap3d1,
Zdhhc21, Terf2, Cx3cr1, Fscn3, Inava, Dhrs4, Plcd1, Cldn10, Chrdl1, Shmt1, Mblac1, Slc35e1, Antxr2, Spata16, Wdr83, Smad5, Trim67, Crhr1, Tcf12, Pdcd1lg2, Lrch2, Rnf212, Ccnt1, Commd3, Krtdap,
Slc32a1, Sack1e, Slc35e2, Prdm5, Slc13a3, Spata2, Slc3a2, Sh2d6, Rab23, Pom121, Efnb2, Brd3, Zfp54, Rnaseh1, Nhlrc1, Tbc1d31, Wdr95, Hsf1, Casq2, Mup4, Pde5a, Fbxo4, Adcy4, Pgap1, Olfml1,
Srgap1, Ccdc66, Foxi2, Ntng1, Arhgef15, Plbd2, Phf24, Zfp36, Zfp407, Mboat2, Zw10, Cipc, Golga7, Gpatch1, Rptor, Gabrr3, Sipa1l1, Carmil1, Gstp2, Dnajc8, Tmem248, Sema6a, Copb1, Mcfd2, Hars1,
Med16, Klf8, Hid1, Tex19.1, Hace1, Snx29, Fitm1, Kdm5c, Clic4, 4930579F01Rik, Iqgap2, 4930444P10Rik, Ube2d3, Mgat3, Pdia5, Plch2, Ppp1r7, Actr1a, Elk3, Snap91, Rogdi, Vtcn1, Catspere2, Mras, Fam229a,
Cyth4, Pla2g2a, Ipo9, Marchf2, Sgta, Mycn, Frmd8, Mtcp1, Krtap4-13, Fbln2, Ttc23, Snx22, Snx16, Eif4e1b, Tsku, Lrrc25, Chat, Creld2, Cabin1, Ubxn8, Nkx6-3, Tdrd6, Nkx1-2, Espl1, Btg2,
Bpifb4, Ttc34, Ptprj, Hspbp1, Myh11, Psma5, Zkscan14, Laptm4b, Lbx1, Ube2a, Itgb3, Pcdhb22, Bin2, Naa30, Col1a2, Apaf1, Gm5464, Thap2, Zswim9, Tdp1, Rffl, Ark2n, A2m, Lcmt2, Ccnb1ip1,
Prok1, Map3k12, Klhdc8b, Asb6, Gm21738, Cd14, Stk3, Ube2e1, Glp1r, Ankrd22, Sra1, Taz, Pmis2, Slc26a6, Zfp503, Lix1l, Lhx3, Rab2b, Or10ad1b, Plekhh1, Ankrd44, Cdip1, Lrrc26, Zfp696, Xpnpep1,
Iars1, Oxct2b, Six1, P2rx4, Aldh4a1, Gm44503, Cdca4, Krt16, Gng13, Gm10699, Aqp8, Hoxc12, Rp9, Gm5468, Id2, Homer1, Lig3, Pear1, Nhlh1, Bnc2, Gzf1, Ciao3, Rpl7, Camk1d, Gfm2,
Padi6, Cldn18, Slc1a4, Yme1l1, Zfyve26, Or52m1, Gatad2a, Ints5, Apex2, Gpm6b, Ankle2, Tacr3, Me2, Hnrnpa3, Prss39, Vps36, Acad12, Slc72a1, Wbp2nl, Xrn2, Acmsd, Epha6, Cracr2a, Nedd4, Pigt,
Armc3, Brd7, Ap2a1, Tent5c, Grin3b, Uqcc5, Dag1, Arpc5l, Gps2, Epha3, Pkd1l1, Fabp3, Nod1, Scyl2, Gpd2, Slc41a2, Dido1, Nxpe5, Card11, Pgpep1l, Paip1, Akr1e1, Was, G3bp1, Ltc4s,
Cfap210, Elp1, Phf20, Pkd1l2, Slc27a2, Gm28047, Retreg2, Chst9, Derl2, Kl, Fbxo45, Kcnb1, Dpf3, Fgf18, St8sia5, Optn, Catsperg1, Gtpbp10, Cfap61, Srd5a2, Lsm10, Med17, Toe1, Ugdh, Lgals9,
Kank4, Zdhhc14, Dhodh, Csad, Zfp455, Tor3a, Zfp608, Foxp2, Eif2b3, Scg5, Adam30, Atxn7l3b, Iqsec3, Aif1l, Tmco4, Tsc22d1, Ano3, Kctd17, Hspa12a, Lgi2, Ttll5, Egfl6, Shpk, Cyren, Tshr,
Rfwd3, Drc7, Pacrgl, Col8a2, Brinp1, Slc26a8, Lypd9, Reep1, Sirt1, Creg2, B3galt4, Mcl1, Kif1c, Ptpn5, Dmbx1, Meis1, Echdc1, Cenpv, Ankrd34c, Slc1a3, Gfra2, Scml4, Ubash3b, Kctd2, Cep126,
Bcas2, Fgf12, Gfpt1, Slx9, Slc25a33, 4933406P04Rik, 4921513I03Rik, Alg5, Pcdha10, Pip4p1, Slfnl1, Adam2, Slc68a1, Tmem45a, Arpin, Exosc4, Unc50, Epha5, Cpne1, Cadps2, Adarb1, Tmem63c, Fam167b, Get3, Fgf1,
Psmd8, Crnkl1, Pwwp2a, Rpgrip1l, Tmem205, Adgrb1, Tox3, Fkbp11, Cd82, Hps5, Hexa, Ipp, Edaradd, Mrrf, Gzmk, Tafa4, Kcnj16, Pcdha4b, Wasf1, Limk1, Lefty1, B630019K06Rik, Sod2, Syp, Yipf1,
Spice1, Dnaaf2, Dusp10, Sfmbt1, Tmem213, U90926, Plekhj1, Slc7a1, Sltm, Sumf1, Pebp4, Ift43, Vash2, Or1e1f, Dnmt3b, Cd40, Pik3c2a, Rbbp9, Tprn, Lypd6, Pmel, Zfp715, Clpx, Hspa1b, Bcl7b,
Rap2c, Csmd2, Mcrip1, Slc35f4, Tut4, Slc9a5, Emc7, Lsm7, Egfl7, Lrrc52, Scp2, B3gnt9, Cenps, Spag1, Khdrbs3, Bcar3, Rapgef1, Pax1, Lrrc63, Faap24, Cilk1, Bccip, Mdh1b, Mtx2, Psmd9,
Slco4c1, Bub1b, Ang, Nelfe, Cdk17, Slc38a7, Lipa, Cask, Cry1, Sec24b, Mapk8, Tcerg1, Haus2, Wdr38, Fxyd1, Coq5, Meox2, Tmem165, Anp32e, Prss45, Phf23, Krt18, D6Ertd527e, Arhgap21, Rhbdf1,
Riox1, Septin1, Ppp1cc, Gpaa1, Tmem183a, A530084C06Rik, Foxi3, Lancl1, Fam53a, Lingo4, Parva, Taf1c, Trps1, Pdik1l, Leg1, Zfp691, Itga4, Txndc11, Zfp579, Mill2, Mansc4, Ins2, Phox2a, 6430550D23Rik, Ikbkg,
Pbdc1, Polr2j, Rbak, Lzic, Sart3, Mrpl39, Mcrip2, Sacm1l, G2e3, Nr2e1, Smoc2, Nmral1, Cstdc2, Ptger1, Cby1, Tfap2d, Ifnz, Vdac3, Tyw3, Srgn, Lmo7, Stxbp3, Timm13, Pbx2, Slc38a5,
Tnip1, Alkbh7, Srd5a1, Itpk1, Mmp20, E4f1, Pnma5, Mospd2, Hs3st6, Pxylp1, Plekha4, Gm10654, Ccdc146, Apold1, Hoxb6, Cers5, Pramel1, Smg5, Btn2a2, Tfip11, Cdnf, Nkiras2, Trp53rka, Sqstm1, Wnt5b,
Egfl8, Eapp, Acvr1, Rubcn, Pomgnt1, H2az1, Ccdc39, Prdm11, Jarid2, Ppfia1, Naa38, Gm11992, Dennd1a, Btbd10, Per3, Unc45a, L3mbtl4, Nfe2l1, Zfp428, Tbl2, Stard6, Mkks, Myl6b, Pxn, Sh2b2,
Ccdc188, Ogg1, Slf2, Plekha5, Lmtk3, Proca1, Rdh5, Spsb1, Prpsap2, Crtac1, Pinlyp, Scnn1g, Fgf6, Entrep3, Slc9a7, P2rx3, Hdx, Eaf2, Gng5, Wdr41, Spast, Edil3, Parvg, Zfp217, BC106179,
Arrb2, A730015C16Rik, Hnrnpul1, Mrtfb, Dnajb9, Lkaaear1, Gm7276, Knstrn, Hdc, Gnl1, Awat2, Src, Colgalt1, Gm3336, Rbbp5, Wbp1, Mroh1, Hspd1, Ncam2, Cacybp, Mre11a, Cela3a, Sulf1, Arl6, Mmp15,
Lgr4, Cmtm2b, Padi2, Slc25a13, Or11m3, Mrps16, 4930503L19Rik, Rasgrp3, Stk33, Rps13, Zc2hc1a, Ankrd26, Lmod3, Zfp612, Muc15, Nkapd1, Zfand1, Trpc1, Grwd1, Wnt3, Mapk11, Fem1c, Galnt13, Ces1d, Otud6a,
Ifitm2, Abhd17a, Rdh9, Duxf4, Ddx3x, Khdc4, Shisal1, Wdr83os, Snapc2, Tcap, Zfp316, Nfib, Peli1, Tecr, Kif7, Malsu1, Haus4, Zmpste24, Ctcfl, Mtor, Ocm, Hmox1, Fstl5, Gpatch8, Scd4,
Tmem174, Rsph3a, Rad9a, Zfp369, Fgf4, Mlec, Ntrk2, Scmh1, Sirt3, Gm20390, Tex29, Btnl9, Lratd1, Osbpl7, Gm10113, Gnal, Dgkg, Mvp, Rabl2, Fam180a, Zfp961, Fas, Terb2, Cenpk, Galk2,
Nup42, Ak8, Itsn2, Hook3, Chmp1b2, Zfp346, Kank1, Dis3l2, Cpsf3, Mrpl32, Wnt9a, Vcf2, Galt, Dnajc3, F2rl3, Uqcrh, Armcx6, Arfgap3, Mafk, Svep1, Tmem114, Mars2, Atp10d, Gnai1, Syngr3,
Dao, Nkx1-1, Snrnp40, Wdr37, Il23a, Snx1, Hfe, Alg2, Rgs20, Trpm2, Clpb, 2610042L04Rik, Arhgef10l, Med4, Chchd4, Stk24, Cdiptos, Fcrl1, Mapkap1, Rhof, Rskr, AI182371, Zfp820, Itgax, Mcu,
Cd24a, Sec31a, Atp6v0a2, Rac3, Pla2g5, Wdr35, H2bc22, Rrp9, Klf4, Gm1043, Tsnaxip1, Uroc1, Drg1, Rps6ka5, Phka2, Gm10643, Bckdha, Insrr, Rassf5, Palld, Suv39h2, Hmgcs2, Abcc1, Upk3bl, Nkx2-6,
Maskbp3, Rln1, Ttc6, Mipol1, Myo1b, Fars2, Xpo7, Hebp2, Taf15, Upf3a, Dnm2, Maip1, Cln8, Traf3ip2, Dolpp1, Cela3b, Ldhd, Clic3, Fmo1, Hdac5, Arhgef5, Cenpf, Nap1l2, Camkk1, Wnt8b,
Pbk, Ebag9, Slc50a1, H2-T27, Kdm3b, Cfap298, Tspoap1, Tubgcp3, Ciz1, Odad2, Gm21961, Mixl1, Nudt7, Reep4, Usp15, Ccnd2, Bmerb1, Otud7b, Emb, Cxcl16, Gm20547, Grm8, Ric8b, Krt9, Bcap31,
Il17rd, Evx1, Tmt1a2, Fdxacb1, Serpina1f, Uhrf1, Foxj1, Depp1, 4933430I17Rik, Sun3, Entpd1, Kpna4, Dnajc15, Zbtb35, Nup205, Hs3st5, Dnah10, Slc30a2, Hormad2, Clca4a, Porcn, Mpzl3, Exoc8, Nkx2-2, Anxa5,
Prss58, Pacs1, Med13, Nsfl1c, Ccnf, Dysf, Ms4a19, Heatr3, Palb2, Slitrk5, Tent4a, Nfix, Cacna2d2, Tulp4, Ticrr, Gpcpd1, Fem1b, Ncbp3, Gm10715, Rnf7, Retreg1, Ip6k1, Ccl20, Kif26b, Afmid,
Capn3, Vipr1, Tekt3, Nit1, Tgm7, Camk2b, Josd1, Drc8, Tfap4, Rrs1, Gdf10, Gtf3c4, Pomgnt2, Ppfia2, Ppp1r18, Prpf40b, Ldhb, H2az2, Btn1a1, Cbln4, Mapk1, Tspan2, Zfp641, Mob4, Adipor1,
4930544D05Rik, Zar1, Rusc1, Rnf32, Aoc1, Guca2a, Slc66a1, Nvl, Serpina1a, Rer1, Parp16, Cyp4b1, Sema3b, Wdr5b, Mtmr1, Qdpr, Cltb, Fam167a, Tmem255b, Cntrl, Crx, Bclaf3, Cdk8, Relch, Mapda,
Morn4, Btbd19, Lce3e, Ccnd3, Herc1, Eef1g, Gpr176, Spata3, Farsa, Nono, Lpar1, Rc3h1, Kcnj8, Ing1, Celsr1, Setd2, Zfp383, Chordc1, Gas6, Ugt1a1, Pcdha4, Tmem256, Slc22a23, Becn1, Npdc1,
Naga, Hadha, Prox2, Mcm8, Zcchc7, Otud5, Avp, Faim, Tex15, Cdc42se1, Efnb3, Fuom, Cd83, Esyt2, Phex, Pcgf1, Stard3, Diablo, Avpi1, Mob3c, Dmxl1, Rgma, Gm3646, Yipf3, Zfp207,
Cyp2j12, Clec3a, Agpat2, Rabl3, Aen, Smndc1, Slc25a11, Mrps26, Fxyd4, Cdh7, Btnl10, Zkscan16, Wtap, Sae1, Gml, Zfp644, Rnf113a1, Prep, H2-DMb2, Limd1, Dpy19l1, Pglyrp2, Lrch3, Myrf, Ddx43,
Gpat3, Kti12, Nudt14, Lats1, Rrn3, Htra1, Slc6a15, Rad1, Diaph3, Mpp7, Amz1, Fzd6, Abcg8, Pan2, Acbd5, Sec23a, Zfp628, Card19, Csf1r, Met, Nme9, Rnd3, Ropn1l, Zfp952, 4930470P17Rik,
Sinhcaf, Ca10, Mettl22, Ca7, Qtrt1, Zmym4, Noc3l, Dvl3, 4930522L14Rik, Tbata, Mkx, Adgrb2, Clxn, Capn9, Syt13, Prm3, Armcx2, Anpep, Thg1l, Gnb4, Ikzf3, Scaf11, Il1r1, Nme5, Foxq1,
Ces2h, Ap3b2, Klk11, Golga7b, Fbxo5, Kcnh7, Nt5dc3, Irag1, Rarg, Mafb, Slc23a4, Ap1m2, Popdc2, Gm21983, Drosha, Pphln1, Sytl2, Ighv3-3, Slc7a6os, Igf2bp3, Ttll3, Cage1, Lamtor5, Acrbp, Prickle2,
Tm9sf3, Dicer1, Gm4779, Zfp51, Mab21l2, Kif1b, Tmeff2, Ass1, Mip, Zbtb5, Zfyve19, Tmbim4, Rwdd1, Pcid2, Elapor1, Suz12, Xndc1, Cdc25b, Ngp, Smpx, Top3b, Xkr5, Eif2d, Ppm1b, Adpgk,
Micu2, Zfp35, Nop2, Gna15, Dap, B3glct, Osm, Mtrf1, Gsn, Ptov1, Ctbs, Dnajc12, Akip1, Mosmo, Wfdc5, Prpf8, Mllt11, Fbxl15, Stard3nl, Serac1, 4930455H04Rik, Rsu1, Dld, Skic8, Helz,
Ahcyl2, Plpp2, Hcar2, Arl15, Tcea1, Fam241a, Fam32a, Nectin1, Atxn3, Cygb, Nat8f4, Erbin, Ccdc14, Polr2f, Zdhhc12, Lin7b, Adamtsl5, Eif3j2, Rfx2, H2-Q6, Teddm1b, Irs4, Mettl21a, Arhgap12, Smu1,
Inpp5f, Prpf6, Mreg, Plcb2, Cdc34, Plxna3, Zfp583, Has2, Cirsr, Prrg2, Tor1a, Npnt, Gm527, Dgka, Fpr1, Zbtb44, Dcbld2, Mvb12a, Apbb2, Fra10ac1, Tspan31, Dph7, Rps6kc1, Mr1, Lingo3,
Syngap1, Serpinb1a, Hemgn, Dpysl2, Fgfbp3, Ifitm1, Ufsp1, Ak9, Scube3, Tial1, Eif2s2, Flot2, Nufip1, Gmds, Snx18, Plekhd1, Eif6, Btg4, Pex5l, Phrf1, Cnpy1, Pex26, Myoz3, Jun, Rnf39,
Nsmaf, Ralgapa1, Thoc2l, Gm11733, Mpi, Polr2i, Cox6c, Tmem204, Pthlh, Fam98c, Ptpn14, Gm42674, Mrps14, Stard8, Tipin, Akap7, Osmr, Lpp, Bltp3b, Nynrin, Rhbdl3, Fxyd7, Pgls, Polr3k, Trappc4,
Ccna1, Fev, Col27a1, Klk1b26, Kif5a, Sec16a, Actb, 2310033P09Rik, Pkia, Emc2, Myadm, Slc4a1, Ovgp1, Gm17349, Nucb2, Ephx3, Nars1, Kif24, Tmem161a, Npc1, Ksr2, Cnot6, Il12a, Pradc1, Auh,
Rnf139, Ing4, Reps2, Ptpn21, Zfp280c, Tia1, Sc5d, Med15, Ckap4, Magi3, Myh14, Bnip3l, Themis2, Apoc2, Pola2, Pex6, Akt1s1, Cd101, Arf5, Nelfb, Gpr157, S100z, Lpcat4, Trpv2, Cttnbp2,
Slc9a3, Rab12, Sf3b2, Cacng5, Plxna4, Cabp1, Tada1, Engase, Abi3bp, Ube2h, Ripor3, Lsmem1, Rpap2, D630036H23Rik, Npepl1, Zfp825, Fut8, Spatc1l, Ttc7b, Tmod1, Slc35a5, Bahd1, Akap5, Gpr88, Pyurf,
Specc1l, Ndufs5, Cacng3, Ubn2, Cox20, Selenom, Efcab9, Utp18, Phyhd1, Pip5k1a, Tll2, Polk, Psmg4, Dchs1, Dppa5a, Gid8, Qrich1, Klhl2, Ska1, Chchd6, Pdpk1, Mfsd8, Ydjc, Sppl3, Ighv8-12,
Hlcs, Gucy1a1, Cep57, Tmem229a, Ppat, Evl, Adamtsl3, Ring1, Snx17, Uggt1, Rps15a, Pabpc6, Ifitm6, Col11a1, Shb, Gm10190, Dpyd, Glt8d1, Smarca4, Slc6a20a, Fank1, Supt7l, Fbxo28, Klk4, Nrde2,
Zfp874a, Rap1gap, Gbx1, Crygb, Plk3, Plekha6, H2ac20, Or10k2, Ccdc122, Cct8, Sirpa, Pnkp, Ppp1r16a, Ccdc89, Crk, Capn6, Rims3, Cep192, Tjp3, Tspan5, Abhd17c, En1, 1700010B08Rik, Tor1b, Ift25,
Klhl18, Usp6nl, Efemp2, Josd2, Rab5b, Nek6, Mrm2, Kif14, Gmip, Ndufa13, Zfp639, Mecr, 9230112D13Rik, Pdcd7, Cdca7, Gli2, Stx7, Saysd1, Tac4, Prnp, Rida, Or51k1, Anks6, Nkx2-3, Nktr,
Celf3, Gbp9, Baiap3, Dhh, Mier2, Phf12, Tsc22d4, Hmgcl, S1pr1, Pudp, Pnpla8, Pde1a, Nmnat3, Slc30a4, Tnfrsf10b, Rab11a, Ccndbp1, Fgf2, Pcbp4, Ednrb, Cln3, Sbf1, Gfra1, Pkp3, Fam78a,
Bglap, Uba1, Lgals3bp, Zfp367, Ccdc42, Mfrp, Map1b, Rpl6, Gna13, Gabrb2, Otop1, Cstf3, Inafm2, Cdk5, Ctr9, Zkscan8, Dbr1, Spata31d1a, Psmc6, Txn2, Uba7, Eri2, Ikbip, Foxn2, Ppp1r3d,
Grip1, Rai14, Nol12, Pomt1, Cog4, Bmp2k, Rmdn2, Pdp1, Hsd17b13, Prcc, Haus8, Usp46, Xpo5, Npy5r, Abr, U2surp, Trnau1ap, Slc51b, Trit1, Mier1, Hhat, Clhc1, Cfap157, Mims2, Fam217b,
Krt7, Skp2, Sco2, Gm21969, Abcb1b, Or4c123, Fgf14, Ykt6, Sptssa, Tubb2b, Ube2q2, Sall2, Tmprss9, Zfp354a, Baz2b, Man1b1, Nhs, Erbb3, Ints9, Hgh1, Rad54l, Vsig10, Myo5b, Mtr, Cdk7,
Prkch, Fam76b, Adhfe1, Entrep1, Or2z2, Csnk1a1, Shtn1, Cyp26c1, Notum, Dynlt1, Msrb3, Mrps30, Itga8, Suv39h1, Stap1, Sp5, Atp5f1e, Rnls, Serpinb6b, Bcl2l14, Nod2, Blmh, Msl1, Emp2, Hdhd3
